# DNA clamp loader activity

Organism: Gallus gallus
Source: Gene Ontology annotations
Aspect: molecular function
Evidence codes: IBA biological aspect of ancestor; IEA electronic annotation

Facilitating the opening of the ring structure of the PCNA complex, or any of the related sliding clamp complexes, and their closing around the DNA duplex, driven by ATP hydrolysis.

Genes annotated directly (4):
- RFC2 (replication factor C subunit 2): contributes to, IBA
- RAD17 (RAD17 checkpoint clamp loader component): enables, IEA
- RFC1 (replication factor C subunit 1): enables, IEA
- CHTF8 (chromosome transmission fidelity factor 8): contributes to, IEA

Genes annotated directly: contributes to, IBA; IEA (4):
- RFC5 (replication factor C subunit 5)
- RFC3 (replication factor C subunit 3)
- RFC4 (replication factor C subunit 4)
- CHTF18 (chromosome transmission fidelity factor 18)

Identifier: GO:0003689
Synonyms: DNA clamp loading ATPase activity
Parent terms: is a ATP-dependent activity, acting on DNA
